Organism: Homo sapiens
Source: Blood transcription modules (Li and others, 2014)

Genes (13):
CCDC167 CD28 CD3G CLDND1 GPR15 GPR171 IL17RB ITM2A MAL SIT1 SLC37A3 SLC4A7 TMEM200A

Module: CD4 T cell surface signature Th2-stimulated (S7)
